Gene list: chronic bronchitis
Species: Homo sapiens
Database: Harmonizome dataset HPO Gene-Disease Associations
Description: A bronchial disease that is an inflammation of the bronchial tubes. It is caused by bacteria and viruses. The disease has_symptom cough with mucus, has_symptom shortness of breath, has_symptom low fever and has_symptom chest tightness. (Human Disease Ontology, DOID_6132)
Link: http://compbio.charite.de/hpoweb/showterm?id=HP:0004469
Set type: phenotype
Association: gene-phenotype associations by mapping disease genes to disease phenotypes
Measurement: association by data aggregation

Genes (12):
SCNN1G, DNAAF11, DNAAF5, ZBTB24, DNMT3B, ZMYND10, CFAP298, SPAG1, ODAD2, SCNN1B, DRC2, SCNN1A
